Organism: Xenopus laevis
Source: Gene Ontology annotations
Aspect: molecular function
Evidence codes: IEA electronic annotation; ISS sequence or structural similarity

Genes annotated directly (1):
- rag1.S (recombination activating gene 1 S homeolog): enables, IEA; ISS

Genes annotated directly: enables, IEA (13):
apex1.L, apex1.S, apex2.L, dis3.L, ercc5.L, fen1.L, fen1.S, las1l.L, las1l.S, mre11.L, rag1.L, smg6.L, zranb3.L

Further genes annotated to more specific terms (55):
ago2.L, ago2.S, alkbh1.L, aplf.L, cpsf3.L, cpsf3.S, dbr1.L, dbr1.S, dffb.S, dicer1.L, dicer1.S, dna2.S, dnase2.L, dnase2b.S, drosha.L, elac1.L, endou.L, endoul.L, endoul.S, endoul2.L, endoul2.S, ercc4.L, ern1.L, ern1.S, ern2.L,
ern2.S, exo1.S, lactb2.L, mrpl44.S, mus81.L, neil2.L, neil3.L, nob1.S, ogg1.L, polb.S, prorp.L, rnaseh1.2.L, rnaseh1.2.S, rnaseh1.L, rnaseh1.S, rnaseh2a.L, rnasek.L, rnasek.S, rnaset2.L, rpp21.S, rps3.L, rps3.S, slx1a.L, snd1.L, snd1.S,
tatdn1.L, tatdn3.L, tsen2.L, tsen34.L, xrcc5.L

GO term: endonuclease activity
Catalysis of the cleavage of ester linkages within nucleic acids by creating internal breaks.
Identifier: GO:0004519
Parent terms: is a nuclease activity
Child terms with annotated genes: DNA endonuclease activity (24); RNA endonuclease activity (36)
